Organism: Homo sapiens
Source: ChEA3, ARCHS4 co-expression library
Content: the 300 genes whose expression follows the factor's most closely across public RNA-seq samples

Co-expressed genes (300):
HLA-E, ADGRE5, TAP1, HLA-B, GPSM3, HLA-C, CYTH4, HLA-A, SECTM1, LSP1, EFHD2, ARHGAP45, MYO1F, WAS, NFAM1, FMNL1, ICAM3, AKNA, ARRB2, FFAR2, ARHGAP30, HCLS1, CORO1A, LILRB3, HCK,
ABTB1, CXCR1, LITAF, LIMD2, ADAM8, S1PR4, GMIP, FGD3, FPR2, NCF1C, CEACAM3, ZDHHC18, SELL, LILRA5, NCF2, FPR1, BTN3A1, TNFRSF10C, R3HDM4, TLR8, NCF1, FGR, SPI1, TBC1D10C, NCF1B,
TNFRSF1B, MOB3A, CFP, CXCR2, STK10, LCP2, LILRA6, RAC2, RASGRP4, IFITM2, CYTH1, RNF166, SHKBP1, CCDC88B, SMAP2, APOBEC3A, MNDA, MEFV, VASP, EVI2B, ARHGEF1, TRANK1, ACAP1, LRRC25, NADK,
PIK3CD, PPP1R18, WIPF1, ITGB2, B2M, ADGRG3, MX2, ARHGAP27, RASSF5, GBP5, ATG16L2, LCP1, ARHGAP25, LILRA2, JAML, FCGR3B, LILRB2, CD53, CYBA, SBNO2, DPEP2, CTSS, P2RY13, VNN2, PSD4,
PTPRC, RNF149, BCL3, ADGRE3, SIPA1, SELPLG, FRAT1, NCF4, MXD1, RASAL3, GLT1D1, SIGLEC5, FAM157A, SASH3, SLC12A9, PROK2, LAPTM5, RIN3, CD37, PTAFR, GBP2, TCIRG1, MMP25, STAT6, LYN,
SIRPB2, IRF9, PTPN6, APOL3, XPO6, YPEL3, TXNIP, THEMIS2, HCG27, RHOG, KLF2, PILRA, NBEAL2, RASGRP2, RARA, FCGR3A, TAGAP, SIGLEC14, ARAP1, ITGAL, ARHGAP4, DOCK8, IL16, APBB1IP, TRIM22,
SIRPB1, DOK3, SUN2, ALOX5, IL10RA, MYO1G, PSTPIP1, GRK2, CSK, IL6R, GBP1, TNFRSF14, CD247, OSCAR, CD3E, CSF3R, FRAT2, RGS14, PARP10, DEF6, C5AR1, CYTIP, TYMP, GRK6, FYB1,
IL17RA, MVP, LGALS9, FCN1, MSRB1, IKZF1, GZMM, RAB43, RASSF2, AQP9, RGS19, DENND3, LRP10, RIPOR2, TMC8, SSH2, APOL6, TGFB1, NLRC5, TAP2, PLCB2, PARVG, DOCK2, ZAP70, SH3BP1,
CASP1, PRKD2, SP110, MCL1, GIMAP1-GIMAP5, ZBP1, RPS6KA1, PHOSPHO1, EPSTI1, PSMB9, HRH2, DENND1C, GSDMD, DYSF, SEMA4D, ADGRE2, CORO7, TMEM154, AOAH, HLA-H, ELF4, IRF7, CD7, GBP4, FAM78A,
NIBAN1, BATF2, INPP5D, HK3, GLIPR2, CLEC7A, AP5B1, LILRA1, NLRP12, ABCA7, RNF19B, PTPRCAP, MYD88, GNAI2, TMC6, UNC13D, LFNG, TLR1, IL4R, GIMAP8, FLOT2, IGSF6, PARP12, ITM2B, PTK2B,
FGL2, GIMAP4, S100A9, ZBTB7B, MAP3K3, CPPED1, KCNE3, TNFRSF1A, CCR3, TLR6, IRF2, LIMK2, SAP25, OGFR, ITGAX, GYPC, NOD2, CD6, PNRC1, LRCH4, NAMPT, UBE2L6, RCSD1, NLRC4, CNN2,
ARHGDIB, PRKCD, CDC42SE1, NLRP1, RASSF3, SH3BP2, LILRA3, GCA, VAV1, PLEKHO2, DDX60L, PREX1, ELL, TLR4, PIK3R5, RELB, NLRP6, HCAR3, IFI35, STXBP2, ADGRE1, BTN3A3, TFEB, FLI1, CASP4

Transcription factor: IRF1 (interferon regulatory factor 1)
